Salmonella enterica subsp. arizonae serovar 62:z4,z23:-: curated Gene Ontology annotations
Source: UniProt-GOA
Evidence codes: ISS sequence or structural similarity

glycerol metabolic process (biological process, GO:0006071)
- glpK (Glycerol kinase): involved in, ISS

bacterial microcompartment (cellular component, GO:0031469)
- pduL (Phosphate propanoyltransferase): located in, ISS

periplasmic space (cellular component, GO:0042597)
- aphA (Class B acid phosphatase): located in, ISS

alpha,alpha-trehalose-phosphate synthase (UDP-forming) activity (molecular function, GO:0003825)
- otsA (Trehalose-6-phosphate synthase): enables, ISS

glycerol kinase activity (molecular function, GO:0004370)
- glpK: enables, ISS

magnesium ion binding (molecular function, GO:0000287)
- cof (HMP-PP phosphatase): enables, ISS

phosphatase activity (molecular function, GO:0016791)
- cof: enables, ISS

protein homodimerization activity (molecular function, GO:0042803)
- hemF (Oxygen-dependent coproporphyrinogen-III oxidase): enables, ISS

ribonucleoside triphosphate phosphatase activity (molecular function, GO:0017111)
- yjjX (Inosine/xanthosine triphosphatase): enables, ISS
